OMIM Gene-Disease Associations
Organism: Homo sapiens
Source: Harmonizome
Disease- or phenotype-causing gene mutations for heritable human diseases or phenotypes curated from biomedical publications

PDE6B (retinitis pigmentosa-40)
AMT, GCSH, GLDC (glycine encephalopathy; An amino acid metabolic disorder that involves abnormally high levels of the amino acid glycine in bodily fluids and tissues. (Human Disease Ontology, DOID_9268))
WDR19 (nephronophthisis 13)
IRGM, MC3R ({mycobacterium tuberculosis, protection against})
SLC1A1 (dicarboxylic aminoaciduria)
RRDX (radial ray deficiency)
PAX9 (tooth agenesis, selective, 3)
PAH (phenylketonuria; An amino acid metabolic disorder that is characterized by a mutation in the gene for the hepatic enzyme phenylalanine hydroxylase (PAH), rendering it nonfunctional. (Human Disease Ontology, DOID_9281))
RLS5 ({restless legs syndrome 5})
FXN (friedreich ataxia; Xref MGI. (Human Disease Ontology, DOID_12705))
PRPF31 (retinitis pigmentosa 11)
HPE6 (holoprosencephaly-6)
MAFB (multicentric carpotarsal osteolysis syndrome)
DCXR ([pentosuria]; Pentosuria is an inborn error of metabolism which is characterized by the excretion of 1 to 4 g of the pentose L-xylulose in the urine per day. (Orphanet Rare Disease Ontology, Orphanet_2843))
TMEM216 (joubert syndrome 2)
TOR1A (dystonia-1, torsion)
CARD11 (persistent polyclonal b-cell lymphocytosis)
PAX6 (keratitis)
PTS (hyperphenylalaninemia, bh4-deficient, a)
CEP164 (nephronophthisis 15)
ELP4 (?aniridia; OMIM mapping confirmed by DO. [SN]. (Human Disease Ontology, DOID_12271))
SDHC (paragangliomas 3)
TSHR (hyperthyroidism, nonautoimmune)
GJB4 (erythrokeratodermia variabilis with erythema gyratum repens)
NOTCH3 (?myofibromatosis, infantile 2)
OPLAH (5-oxoprolinase deficiency)
APOA1 (hypoalphalipoproteinemia; An decreased concentration of high-density lipoprotein cholesterol in the blood. (Human Phenotype Ontology, HP_0003233))
OR2J3 ([c3hex, ability to smell])
CES1 (carboxylesterase 1 deficiency)
TGFB1 (camurati-engelmann disease; An osteosclerosis that has_material_basis_in mutations in the TGFB1 gene which results_in increased bone density located_in long bone. (Human Disease Ontology, DOID_4997))
